Organism: Homo sapiens
Source: Harmonizome dataset COMPARTMENTS Text-mining Protein Localization Evidence Scores (part 1 of 2)
Set type: cellular component
Association: protein-cellular component associations from automated text-mining of biomedical literature
Measurement: association by text-mining

Genes (3951):
NGF, TAC1, TH, BDNF, SYP, PVALB, CALCA, CHAT, CALB1, LCT, NPS, NEFH, ALPP, ALPG, ALPL, MARCHF7, RAC3, RAC1, MAP2, NEFM, CDC42, ACHE, ENO2, SST, CALB2,
NPY, SEMA3A, GAD2, ANPEP, GRIA1, SI, TRPV1, GFAP, AKT1, GAP43, MAPT, NTN1, MBP, FN1, CALM1, CALM3, LAP3, CALM2, ATN1, IGF1, NTF3, MAG, EZR, SLC17A6, GRIN2B,
GDNF, DNAH8, NGFR, KNG1, GRM1, VIP, SRC, RHO, NES, TACR1, SLC17A7, NCAM1, CDK5, MAP1B, CCK, GRIN2A, INS, DPP4, SYN1, NEFL, DBH, SHH, CTTN, FSCN1, MGAM,
CNR1, TREH, CNTN2, TUBA1A, DNM2, GAL, PDYN, NTS, APP, PKD2, GGT1, MSN, ALB, ANK3, B3GAT1, TJP1, NRP1, FGF2, RTN4R, RBFOX3, GRIA4, MAP4, CRH, CNTNAP1, CDH2,
NFASC, GNRH1, GAD1, RDX, DBN1, KIF3A, SCN8A, INA, GRM5, DNAH9, NHERF1, MME, PKD1, RTN4, GPHN, OPRM1, CNTF, NTF4, TRPA1, BCHE, NRCAM, ALPI, IFT88, PPP1R9B, PLS1,
ACP3, SLC18A3, FOS, POMC, LRP2, FMR1, RELN, SMO, DLG4, ROBO2, PTH, CDH23, EPHB3, CAMK2G, FOXJ1, VASP, DCX, DSCAM, DPYSL2, CHGA, SHANK3, VCL, HOMER1, ACTG1, SERPINA2,
SEMA3F, HCN1, TNC, PXN, GAN, CD79A, CD44, CHRNA4, KCNA2, L1CAM, HTR1A, SLC6A1, BAIAP2, SOD2, SERPINE2, ACTB, CA4, THY1, PNMT, DLG3, KCNA1, PAK1, EPHA4, DCC, GUCY2C,
CEP290, COA8, NRG1, GRIA2, FTL, FTH1, NDUFB11, FSCN2, SLC32A1, ACE, FYN, DNAH5, PLEK, OMG, TRH, DLG1, WAS, EFNA5, NPR1, ANK1, PCDH15, GABBR1, SCN10A, ADCY2, MYO7A,
TF, GRIK1, FSCN3, RICTOR, JUN, NOTCH1, ENPEP, PSD, ST8SIA2, RPGR, PMP22, PSEN1, SLC2A2, DES, TNR, ARC, EPHB2, PKN1, OPN4, MPZ, SLC1A2, ROBO3, SDF4, BSN, SHANK2,
PKHD1, TPH1, P2RX3, ICAM5, CSN1S1, NMNAT1, NPHP1, ARL13B, NHERF2, AVP, NT5E, GLI3, GLI1, ISL1, MYO10, SLC9A3, PTCH1, RAB8A, GLI2, MYO1A, BBS4, MYO5A, PLXNB1, TECTA, RCVRN,
GRM2, SHANK1, ESPN, FGF1, STMN2, BCS1L, ARF6, TACR2, SLC1A6, EIF4G2, NEO1, PHF1, CASP3, INVS, CREB1, DYNC1H1, NRGN, TIAM1, PLXNA1, PTPRZ1, GRP, PFN1, ROBO1, BBS2, GJD2,
CDH1, DYNC2H1, TMPRSS15, DNAH14, DNAH12, PLXNA3, CBLIF, VANGL2, SLC6A4, GLB1, PRNP, MOG, SRRM1, TAP1, ICAM1, CD34, NPHP4, CSHL1, TNF, HTR3A, PFN2, NCAN, PDZK1, WHRN, NRP2,
SLC1A3, DOCK1, ODF1, SLC34A1, GUK1, RPGRIP1L, DECR1, KIF17, USH1C, CRMP1, RAC2, SPTBN4, MEP1B, SEMA4D, MTOR, SCN3A, MCF2, NRTN, OFD1, KCNC1, MEP1A, SPAG6, PTPN13, PTN, CRK,
NEXN, TRPC7, NLGN1, SLC17A8, PLXNA4, CBLN1, VAV2, MARCKS, PTPN11, GLUL, ESR1, PTPN12, IFT20, PFN4, TMEM67, IFT172, TPM1, PTPRD, SYNPO, GSK3B, KRT20, EGFR, HCN2, CAMK2A, PICK1,
MYO15A, TSPO, FMN1, AIF1, APOE, IL1B, EFNA2, DPYSL3, LGALS4, POU4F1, LIMK1, EPS8, KCNA4, RNF112, DRD2, PTEN, SEMA3E, S100B, ABCA4, TARDBP, PARD6A, DPEP1, NEK8, GCG, GRID2,
MYO6, REN, TRPM8, TP53, SEMA3C, GRIP1, RGMA, GSN, GRIA3, GANAB, CA2, EFNB1, MMP9, EFNB2, MYLK, CADM1, GLS2, VEGFA, DDC, EDA, INSR, STX1A, CNTLN, GLS, KCNQ2,
RRAS, MKS1, STX2, MAPK8, PTPA, HCRT, RYK, AHI1, GUCY2D, EFNB3, CD4, MUC5B, ATP2B2, MNX1, BCAN, LYZ, CAT, SLC3A1, DNAI1, STAU1, PRX, EPHA5, LRPAP1, ARHGEF7, SYT1,
MMAA, IFT52, ODF2, PLA2G1B, RAPH1, GSTA4, ASCL1, ERBB4, GSTA1, GSTA3, TGFB1, SUFU, GSTA2, HRAS, GHRH, PNPLA6, PKD1P6, AQP1, FGF23, NEUROD1, SLC18A2, CNP, PPY, MUC2, PAX6,
ARTN, IL6, WASL, CA1, DLGAP1, NPHP3, GAST, B2M, MMP2, ADCYAP1, RET, LEP, EPHB1, RPE65, TG, CC2D2A, LRRK2, RARS1, LTF, KIF7, GDF5, PLAT, AMPH, RPGRIP1, AQP4,
CUBN, STK11, CXCL12, ROM1, UBE4B, KRT7, SLC2A5, NF2, SLC15A4, NRN1, SLC11A2, SAG, TRPC1, SLC34A2, IFT80, ADA, IGKV1-17, SNCB, ALLC, KIRREL2, SPAST, GRB2, SEBOX, DVL1, SDC2,
TFRC, BBS7, LSAMP, FGFR1, CD68, CARTPT, ANK2, SELPLG, CADM3, SLC5A1, RFX1, OXT, NMNAT2, CAST, TCF4, GRM4, GNAT3, POU4F2, GRM7, OLIG2, NCK1, SMN2, ARHGAP1, UNC5A, EPB41,
OPHN1, AFP, PENK, FLNA, SLC6A19, SLC1A5, SLC6A2, TRPC5, SNCG, KCNA6, GJB1, CLEC2B, CXCL8, SLC15A1, CASK, HTT, RAP2B, GUSB, NPEPPS, ACP7, HMGA2, DISC1, GALC, ATF3, RAB1B,
CLEC3A, IFT57, CRHR1, LRRC7, PLXND1, NPHS1, SSTR3, FUT4, GYPE, HCN4, SAR1A, MERTK, IFT140, CRY1, ARF3, WDR19, DCTN1, TRPV4, CAPN1, ITGB1, ADORA1, COX5A, NPC1L1, ERBB2, WNT5A,
CFTR, CELSR3, GRN, ARHGAP35, KCNQ3, CDK20, NPPA, SNAP23, HSPA4, GRM6, PRL, LAMB2, CLEC10A, KARS1, PCDH11Y, EVC, MSH6, ARL3, SACS, NLGN2, FZD3, SELL, PCNA, DIAPH3, DMD,
ESR2, PCDH11X, GANC, DSE, DPYSL5, NF1, CA13, CFB, PNOC, UMOD, UNC5B, ASAP1, SEMA3D, UNC5C, DNTT, COMT, STRADB, CNTN6, ARHGAP18, MYO1B, EPHA7, STARD13, NSF, HRH3, EPHA3,
HDAC6, P2RX2, SLC47A1, RND1, F8, GLUD2, ELAVL3, NECTIN1, PLG, PPFIA1, SLC17A5, CTNND2, GGT2P, GGT7, RFX3, PROM1, GOT2, CTSD, TACR3, VAV1, PITX2, YWHAQ, MTMR2, ATP11A, IQGAP1,
SCG2, P2RX7, KIF3B, UPK1A, IFT46, RSPH4A, SCARB1, ALMS1, SH3PXD2B, NEUROG1, NTNG2, GJA1, PYY, IFT122, CEP164, ARHGAP32, CDKN2A, TMTC1, GRIN2C, B9D1, DNAH11, DAG1, GPR162, NGEF, ARL6,
MYO3A, SEMA6A, ITPR1, ILK, CBL, DPYSL4, FGFR2, MUC3A, TUB, FUZ, NCS1, BBS5, MAP1A, KRT18, ACTR2, CPEB1, HRH1, B9D2, CDH7, ARHGEF6, RAB3A, ITGAM, EVC2, DNAI2, FUS,
TRPM1, MMEL1, KIF1A, GGT6, SEMA7A, MGP, F2RL1, SNX1, ELMO2, TTC8, FGF8, SCN2A, BMP7, MEA1, KRT8, EHMT1, CLDN7, FBXO17, CNGB1, PRPH2, IFT27, TLR2, STATH, GGT5, GGTLC1,
ODC1, CDH19, BBS1, ARHGEF28, TYR, CD55, BAG2, MECP2, SEPTIN5, RLBP1, CD86, SEMA5A, LGALS7, MRGPRD, CRYAB, AGAP2, SLC46A1, PTPN3, SPEF2, ERBB3, BBS10, MDK, ANXA2, CLDN1, MYO5B,
PRKN, ANGPTL6, PTPRF, CD9, IGHV1-2, PLCG1, SCN9A, GLDN, VCAM1, PAK3, SRGAP3, NCKIPSD, ROCK1, GRIN1, SLC26A3, RBM10, CILK1, MB, TTL, HGF, SLC16A7, MMP14, TRPC3, HBA2, PLAU,
NOS3, MAGI2, OCLN, RAP1GAP, SLC10A2, SARS1, ITGA2, SLC34A3, IGF2BP1, CAPN2, CAV1, ANXA4, EMG1, NCK2, WASF3, PACRG, MYO1C, SLC20A2, SMN1, GDA, SLC1A1, MRAP, PPP1R12A, FGD1, SEMA3B,
ANO2, STAT3, CAPNS1, CSF2, PTPRC, HOMER2, NTM, MAP3K20, KIF27, GUCA1B, DSCAML1, TAMALIN, FAM20C, ACTN2, AQP9, LGALS1, KALRN, BAG1, PPP1R1B, DYNC2LI1, HBA1, MAPK3, AQP7, CALD1, NEUROD6,
VAPA, RHOQ, PACSIN1, VCAN, IL1A, LCA5, CACNA1B, NEK1, NIN, GIT1, PTPRS, AKAP1, TYRO3, SOX10, VAMP2, PRICKLE2, SDC3, PORCN, DICER1, TRNAU1AP, ABAT, ANKS1B, CEP131, STAU2, BACE1,
SCGN, PRCD, SEMA5B, CEACAM6, FRAS1, IFT81, DYNLL1, SNX2, EFNA3, CTSB, CSH2, RSPH1, CABP1, USH2A, KIDINS220, MET, PROS1, PTGER4, TLR4, ZIC2, STRN, PLEKHB1, SLC6A7, KIF5A, ADRA2A,
ZHX2, PPFIA3, HYDIN, ZYX, KCNB2, RTN3, GAPDH, ASIC2, RFX2, DNM1, KIAA0586, VHL, LDLR, PLS3, IFT25, ANXA7, CD46, CST3, CAMKK2, NEUROG2, NTN3, DVL2, TTR, ENTPD2, DLL1,
SPAG16, HAP1, SPG7, TMEM216, KRT5, CSH1, RGS7, DSP, KCNC2, PAFAH1B1, GPM6A, TRPV2, CNTN1, LEFTY2, ITPKA, OPRPN, MUC4, PISD, ATOH7, HDC, MAOA, RBP3, G6PD, GAA, EMX2,
SPAG9, SLC2A1, S100G, ITPR3, PKD1L1, CNTN4, RNASEH2A, BEST1, HEPH, GPX5, GRIN2D, AKAP3, SLC25A16, SPP1, DROSHA, MBTPS1, LATS1, CCL2, PRKG2, ARHGDIA, SEMA6D, SYNPR, SLC36A1, P2RX1, GPX4,
FAAH, VIM, CLRN1, FAT1, ROCK2, PLK4, MMD, SH3PXD2A, SLC22A8, PTGS2, ATP4A, DLGAP2, RBSN, CCDC39, XPNPEP3, CORT, ASTN1, ADGRV1, NOG, PKD2L1, HK1, NHERF4, CRB1, GRK1, HSPB1,
NAV2, POU4F3, SLC8A1, KCNQ5, GNB5, SRF, ROBO4, IHH, LEPR, CRX, TSC2, RTN4RL2, GPR148, ACAN, NUMB, PROX1, RHOB, GAL3ST1, LHX3, CELSR1, CYFIP2, USP9X, RASA1, RGS11, TNS1,
NOS1, RSPH6A, MCAM, CST7, CSAD, ATOH1, CFL1, CABYR, EEA1, TRPC6, EMX1, ATP12A, GPX1, BAIAP2L1, KEL, CACNA1A, SLC26A6, TEKT2, NEK9, INPPL1, BASP1, PGF, ACTN4, INPP5A, WRNIP1,
VWF, APLP2, PLP1, ABCC2, PALLD, GALE, PAK4, SNCAIP, PAX2, IGF2, CD99, ALS2, BBS12, CYBRD1, F2, SNED1, TULP3, SYT2, ARPC3, SLC12A6, SPA17, FEZF2, KCNAB2, MUSK, VAMP1,
KIF5B, VAV3, APLP1, PLXNA2, DGAT2L6, PI3, GRID2IP, SSH1, C2CD3, LIN7A, MECOM, GOT1, OTX1, LAMA2, BAX, PRKG1, DNAJC5, TNFRSF14, DOCK4, TTLL6, MUC1, TTC21B, IFT74, PRSS12, MARK2,
SCGB2A1, LINGO1, EFHC1, CETN1, USH1G, KLF10, MCM8, DRC4, FRY, NKX2-1, EFNA1, PGR, EGR2, NR3C1, SLC26A2, MPO, SUCLG2, PRKD1, ICAM3, FZD1, COBL, MC1R, WNT7A, UBB, CSK,
PLCB4, GRIK4, CD36, SELP, NLGN3, F2R, SNCA, ARHGAP33, GGH, DLL4, KIF13B, PKM, CYFIP1, CTBP2, CP, DYNLT1, HPCA, PACSIN2, ANXA1, SYK, NEUROD2, CYTH1, SLC24A1, RYR1, KCNMA1,
STRN4, OLIG3, INTU, NFKBIZ, MFGE8, CX3CR1, G6PC1, FAP, RTN4RL1, ANXA5, CNGA3, EIF2AK3, FOLH1, SNX9, SEPTIN7, NKX6-2, PALM, LRRC4C, IL1RAPL1, KRT19, MYO1E, MAPK14, PNLIP, C1QTNF5, LPO,
SWAP70, ENGASE, CAMK2B, AANAT, SPTAN1, PDE4A, SRR, MFRP, DNER, ITGA4, ELL, IFT54, CALCOCO2, EXOC7, CORO1C, SLC30A3, RGS7BP, RALA, CEP97, RHOF, RAB27A, NTNG1, SPAG4, NAV1, CEACAM1,
DBX1, ASMT, ELANE, ANOS1, ARHGAP31, ITGA2B, TEKT4, CLEC2A, MLPH, AFDN, SLC9A5, THBS1, AKAP4, GNA15, PKLR, DGCR8, PTGDS, KCNJ10, CEP152, PTPRQ, EPHA2, UNC13A, FREM2, CAMK2N2, BMP2,
MCHR1, KCNJ9, CSPG5, SELE, AR, GNA11, AACS, IL4, OXTR, MAPRE3, PANX1, ASIC1, CEND1, CDH4, SORCS2, VANGL1, ST13, DNALI1, SNX27, TLR5, TRIM37, GHRL, SLC60A2, HAPLN4, BMP4,
NKX2-2, IARS1, IQCB1, HSP90AA1, NRL, TBR1, FAM161A, SARM1, CABIN1, NRAS, TGFB2, TRIP10, SRGAP2, TTBK2, PF4, PDCL3, DYNC2I2, CYS1, PALS1, SEMA6C, EN2, PSENEN, IRF6, EPB41L2, AQP5,
GJB6, WASF2, SCARB2, CADM4, WNT1, DRAXIN, SEMA4A, ABCB1, FLOT1, TNFSF13B, NEGR1, MUC20, KIF3C, AKR1B1, RPS6KB1, NEDD9, MAP4K4, PREP, CTSA, ROPN1, BCAR1, LGALS3, SOX2, ENTPD1, NEUROG3,
CNKSR2, CASP6, STOM, HNF4A, OCRL, CD177, KIF21A, SH2D3A, NXN, DGKZ, ENPP7, APC, TRPC4, ASIC3, DPP7, ROCK1P1, DNAAF1, C9orf72, UCN, UTRN, EQTN, PRF1, APBB1, DPEP3, PYGB,
TIMP2, PYGL, NTRK2, BSG, ITGAL, NDEL1, PDZK1IP1, STX3, PRKAR2B, CIMAP1A, PYGM, DPEP2, MAOB, CCDC40, IGHMBP2, PHEX, SERPINA4, STXBP1, PABPC1, RSPH9, PDGFB, TPH2, EGR1, SLC5A11, DNM3,
EDN3, DNAAF2, UBC, NRSN1, CA3, VSX2, KCNJ2, CXCL10, CTSS, CDH13, SYN2, LRP8, CRIPT, SLC1A7, DVL3, MAPK9, PLXNB3, DPP6, EDNRA, SNPH, CD151, CSF1, DMBT1, FOXD3, AQP2,
SPN, CDX2, ARF1, SYT4, ARHGAP24, SNX5, NTRK1, DAGLA, U2SURP, PDGFRA, CTSC, ADGRG2, PRKCSH, NPTX1, XPNPEP2, FZD6, ABCG8, CHKA, SYNM, DNAAF11, SLC38A1, NCALD, ACKR1, CLU, HSPA8,
SRCIN1, TRIM2, CETN2, CEP135, TRIOBP, VPS29, POTEI, CARMIL1, DLX1, GPRIN1, SNX6, OPRL1, RP2, ADM, CLTRN, FOLR1, SYNJ2, ITGB2, SMURF1, ACT, RHEB, LRRC4, FGF14, STK36, ODAD2,
PSPN, DYRK1A, CALR, AGPS, POTEF, CYLD, FREM3, MKKS, PPP1CA, RPS27A, EFEMP1, KCNC4, EDN1, CHRM2, FXYD1, TEK, CORO1B, NPAT, STMN3, MGAT4C, WDR35, GSR, VIPR2, CCND1, ACTG2,
MMP7, PLXNC1, CTNND1, MSTO1, SPTB, CHGB, KRAS, OVGP1, SLC9A2, RHOD, DAND5, HPCAL1, HAPLN1, CBS, FAT3, LAMP1, GAS6, NTSR1, PLD2, APBB1IP, CRKL, RORA, PDE5A, NEU2, AKAP5,
NLGN4X, RAB17, TARP, DYNC1I2, HSPD1, PNMA2, CNGA2, IGLL5, AGRP, BMP6, S1PR1, WNT2, CD83, SUMF2, HCN3, SPG11, KCNC3, PRAM1, OGT, MMP3, SAA1, CHRFAM7A, STRADA, HSPA9, ARRB2,
ADO, ACE2, MLANA, KIF1B, PCNT, PHYH, SPON1, ADRA2C, DOCK7, EXOC5, YME1L1, PTHLH, SYN3, PDGFRB, LOX, IGBP1, THBD, ARHGEF25, ETV4, NYX, SLC47A2, TIAM2, ISL2, IFT56, KRT13,
MFN2, KHSRP, CLSTN1, RB1, VCP, MPDZ, RAMP1, CCR2, PATJ, FEV, TNIK, NDRG1, CNTFR, SNX3, FREM1, TULP1, C5AR1, ARRB1, CNOT2, IQSEC2, KIF5C, HNRNPK, SCLT1, EPB41L1, KIRREL3,
ACTA2, OPRK1, CPE, CNGA4, CHRM3, MLN, BRWD1, GSK3A, FLT1, B4GALT6, CPAP, SPRY1, VGF, TXN, ADGRB1, SDCBP, ACRV1, FXR2, EWSR1, SACK1H, MAFK, SLC22A6, CD47, ARF4, ITGA8,
SLC4A11, CD82, KIF2A, PTMS, VLDLR, CAMP, OCM, DNAJB13, PRIMA1, ITGA5, TRPM5, PHGDH, VAMP3, EGFLAM, DPCD, NMNAT3, MYH1, CEL, VEZF1, AVPR2, MAK, IFT38, FMNL3, SPTBN1, ST8SIA4,
STX4, SMPD1, CDH11, AP2M1, P2RX4, MPP3, ELAVL4, TP63, KLHL2, NPAS4, ADCY1, FEZ1, TMOD4, NRXN1, IFT22, AGT, FARP2, AMY2A, TTLL1, ARPC4, HNRNPA2B1, DUSP11, LMX1A, DDN, GAS7,
EVL, NEU3, ARL2, ABCC4, HTR1F, KIF23, LHX4, ABL2, VPS72, FLRT3, ANXA6, MAP3K12, DTNBP1, ABCG5, RAPGEF2, ABCG2, ENPP2, CLIP1, DST, FGFR4, IGF2R, LALBA, SPATA18, WT1, ARAP3,
STK26, PSMC6, GALR1, ABLIM1, SLC7A9, SEMG1, ELMO1, LYN, SPRY2, MYH15, MOB4, GMFB, HDAC9, VILL, ADCY8, WWC2, VPS35, SORT1, RAB10, SLC9A1, PTPRR, LRFN1, TEKT1, BECN1, RAP1B,
ABHD6, CELSR2, DRP2, ACTA1, ABI1, AGER, EIF4E, SPATA13, PCLAF, GIN1, RASGRP1, RFX4, ATCAY, OPA1, PAX3, STRC, STRCP1, GARS1, PTF1A, MAPK8IP3, MMUT, LZTFL1, GLG1, BRCA1, HPGDS,
PLCD1, GALR2, RAB23, ADAM10, HLA-B, AP1M2, MYH9, SLC29A2, CCR7, HTR1D, ACSM2A, TIMP1, PLXNB2, SOX14, GRIN3A, KLF6, CALCRL, CD80, CTTNBP2, AMIGO3, DYNLT2, HTR1B, TCTN2, NETO1, MITF,
HEXA, CD40, PARVB, ELSPBP1, NAPEPLD, BRCA2, CLIC5, EFS, CALY, DNAAF4, DAB2, GFRA1, FUT2, KRT3, LIMK2, RIMS1, SV2A, CPEB3, CD63, ATP6V1E1, KRT14, SNAP25, GLRA1, FOLR2, ASAH2,
PROM2, MTR, MYOC, SMCP, FHOD1, SEPTIN2, DOCK5, WNT11, ROPN1L, GJC1, IL2, KCNJ12, IGF1R, CD81, INPP5E, CLSTN3, VEZT, PCP4, SLCO1C1, NOTUM, CDH5, BBS9, DIAPH1, SLC28A2, ATXN1,
PIGR, CIB1, LGI1, TOB1, SOS1, NTN4, SIRPA, RAP1GAP2, PCDH8, SLC9A6, PHF12, NME7, TEKT3, GREM2, TTLL9, LBR, CXCL1, UNC13B, KIF21B, ARHGEF1, PCP2, FYB1, RRH, DTNB, BEGAIN,
LHX2, CRHR2, AP4M1, ODAD1, RGS9BP, NLRC3, MYEF2, DPYS, CBLN2, HNRNPR, WASH7P, PTS, ATL1, FAT2, ADAM22, PTK7, CST11, SFRP1, GNAQ, LHB, TMSB4X, PLK2, FLOT2, PHOX2A, WASH6P,
SDCCAG8, LMTK1, CCN2, LY6G6C, LY6G6E, ADAP1, SLC4A4, TPO, HTR5A, SEZ6, WASHC1, SCOC, NRDC, CDHR5, CST8, MDH1, CHODL, CCL3, SUSD4, LRFN2, DHX9, PPP1CC, ACTN1, BTNL2, AZU1,
LRFN3, PI4KB, OTX2, CHL1, JAG1, ODAD4, GRM8, MICAL1, FEZ2, CA14, FOXP2, SERPINB6, SDC1, DCLK1, FABP6, KL, FEZF1, SH3GL2, FBP1, DRC2, CDNF, MAP2K1, TRPV6, IL10, ADAM17,
EMP1, CXCR1, CFAP52, MUC16, UBE3A, SP4, MPIG6B, SOX17, SLC40A1, UPK3A, CEP120, LHX1, WNT3A, FGD4, GMFG, CARD17P, RACK1, SEMA4F, RYR3, OSTC, FOXG1, TNFRSF19, MYL12A, DMTN, SNX4,
AQP3, PRTN3, KLC3, SLC9A9, MIR212, HMOX1, FUT1, LY6G5C, SLC38A2, ITM2B, GRPR, SHARPIN, PITX3, JAK2, CPLX1, CD59, RTKN, ASAP3, DNAH7, OCM2, NME2, SLC17A1, FRK, CD2AP, ENTPD5,
PARP1, FST, PPP1CB, CLIC6, LCP2, KCNJ3, CLDN11, TENM1, CBLN3, MYCBP2, STK24, TRIP11, FRS2, CERKL, ARHGEF9, SNAP91, ADCY10, EFHD2, RAPSN, SLC12A1, LCN2, EGR3, A4GALT, TWF2, MYCN,
MEGF8, INPP5J, KNDC1, CAPRIN1, ATP7A, UGT8, BDKRB1, NEK7, TXNL4B, ADCY6, PDPN, FLNB, TYRP1, CACNA1F, RPIA, UNC119B, NCKAP1, SERPINB1, NPTN, RP1L1, FRMD6, PRKAR1A, ADGRL2, ITGB3, KCNJ4,
SLCO4A1, POC1B, TSN, HCRTR1, URGCP, SP7, VSNL1, GSTM3, RIPK4, CSPP1, SYBU, GPR161, ANO1, ZNF77, ARHGEF12, RBPJ, TGOLN2, MCOLN3, RIPOR2, LTB, CLPX, PAG1, TMEM131, ABCC3, CDK4,
CSF1R, MMP1, BCAR3, ADRB2, TRIM3, SALL4, CUX1, NNAT, ATG7, MNS1, SNORA29, ODAD3, ALK, PDE10A, ICAM2, MYOG, KDR, PDE6D, DLK1, RAB13, TSNAX, GAPDHS, NID1, EPHA8, HAS3,
KITLG, CDC42EP4, EEF1A1, FABP7, GJB2, CNTNAP2, ABHD12, TMC2, EPS8L2, MTSS1, ADCY3, FZD10, RTN2, KLHL15, DBX2, FERD3L, TNFRSF21, ERMN, EEF2K, CCL21, TBK1, POU3F1, REST, CYGB, IRS1

Gene list: cell projection
A prolongation or process extending from a cell, e.g. a flagellum or axon. (Gene Ontology, GO_0042995)
